# Golgi to lysosome transport

Organism: Arabidopsis thaliana
Source: Gene Ontology annotations
Aspect: biological process
Evidence codes: IBA biological aspect of ancestor

The directed movement of substances from the Golgi to lysosomes.

Genes annotated directly (1):
- AT4G24550 (Clathrin adaptor complexes medium subunit family protein): involved in, IBA

Identifier: GO:0090160
Parent terms: is a Golgi to vacuole transport; is a lysosomal transport; is a cytosolic transport
